Organism: Homo sapiens
Source: Harmonizome dataset GWAS Catalog SNP-Phenotype Associations
Set type: phenotype
Association: gene-phenotype associations by manual GWAS curation
Measurement: genetic association by data aggregation from genome-wide association and other genetic association studies

Genes (28):
- CFAP251 (cilia and flagella associated protein 251)
- ARHGEF3 (Rho guanine nucleotide exchange factor 3)
- JMJD1C (jumonji domain containing 1C)
- DNM3 (dynamin 3)
- TMCC2 (transmembrane and coiled-coil domain family 2)
- F2R (coagulation factor II thrombin receptor)
- BAK1 (BCL2 antagonist/killer 1)
- BET1L (Bet1 golgi vesicular membrane trafficking protein like)
- NFE2 (nuclear factor, erythroid 2)
- EHD3 (EH domain containing 3)
- AP2B1 (adaptor related protein complex 2 subunit beta 1)
- DOCK8 (dedicator of cytokinesis 8)
- GRTP1 (growth hormone regulated TBC protein 1)
- TPM4 (tropomyosin 4)
- ANKMY1 (ankyrin repeat and MYND domain containing 1)
- BRF1 (BRF1 general transcription factor IIIB subunit)
- CD226 (CD226 molecule)
- EXOC3L4 (exocyst complex component 3 like 4)
- TAOK1 (TAO kinase 1)
- KALRN (kalirin RhoGEF kinase)
- MEF2C (myocyte enhancer factor 2C)
- CD36 (CD36 molecule (CD36 blood group))
- ACAD10 (acyl-CoA dehydrogenase family member 10)
- CARMIL1 (capping protein regulator and myosin 1 linker 1)
- TPM1 (tropomyosin 1)
- RNF145 (ring finger protein 145)
- BAD (BCL2 associated agonist of cell death)
- MACROD2 (mono-ADP ribosylhydrolase 2)

Gene set: Mean platelet volume
A measurement of mean platelet volume is a machine-calculated measurement of the average size of platelets found in blood (Experimental Factor Ontology, EFO_0004584)
Link: https://www.ebi.ac.uk/gwas/search?query=Mean platelet volume
